Organism: Xenopus laevis
Source: Alliance of Genome Resources disease annotations
Evidence codes: IEA electronic annotation

Associated genes (2):
- fn1.L (fibronectin 1 L homeolog): implicated via orthology, IEA based on FN1 (Hsa)
- fn1.S (fibronectin 1 S homeolog): implicated via orthology, IEA based on FN1 (Hsa)

Disease: spondylometaphyseal dysplasia corner fracture type
A spondylometaphyseal dysplasia characterized by flake-like, triangular, or curvilinear ossification centers at the edges of irregular metaphyses that simulate fractures that has material basis in heterozygous mutation in FN1 on chromosome 2q35.
Identifier: DOID:0112297
Synonyms: SMDCF; spondylometaphyseal dysplasia, Sutcliffe type
Parent terms: is a autosomal dominant disease; is a spondylometaphyseal dysplasia; is a Tibial Fractures; is a Growth Disorders
